Pseudomonas phage D3112: curated Gene Ontology annotations
Source: UniProt-GOA
Evidence codes: IDA direct assay

symbiont-mediated perturbation of host intracellular transport (biological process, GO:0052038)
- orf5 (Uncharacterized protein): involved in, IDA PMID:25049409

virion attachment to host cell pilus (biological process, GO:0039666)
- orf5: involved in, IDA PMID:25049409
